Organism: Mus musculus
Source: Enrichr library MGI Mammalian Phenotype Level 4 2024
Set type: genes associated with a phenotype
Resource: http://www.informatics.jax.org/

Genes (253):
Aak1, Acadm, Acan, Adamts17, Adgrv1, Adnp2, Ahsg, Akap11, Aktip, Alx4, Amt, Ankib1, Ankrd27, Aplp2, App, Aqp9, Arap1, Arid4a, Arid5b, Arih1, Arl15, Arsb, Atg13, Atg4b, Atp6v0d1,
B3gat3, Bach2, Bbs5, Bbs9, Bicdl1, Bpnt2, Brd4, Bscl2, Capn10, Cbfb, Cbs, Ccdc33, Cd44, Cemip, Chd2, Chpf, Chst11, Chst12, Chsy1, Chsy3, Col2a1, Col9a2, Colec10, Comp, Crx,
Csgalnact1, Cstb, Ctsk, Cyp27b1, Dbndd2, Ddr2, Dnajc21, Dnase1l2, Duox2, Dym, Ebf2, Echs1, Ecrg4, Egr1, Egr2, Elovl5, Epdr1, Esr1, Evc, Evc2, Ewsr1, Fam20a, Fam20b, Fblim1, Fbn1,
Fbxl22, Fbxo11, Fgf18, Fgf9, Fgfr1, Fgfr3, Flnb, Fmn1, Fmnl2, Fndc3a, Foxd2, FTL, G2e3, Gab2, Gal3st1, Gdf5, Ghr, Gli2, Gli3, Glyr1, Golph3, Gpc6, Gzf1, Hells, Hgsnat,
Hmmr, Ift172, Igfbp3, Ihh, Il31, Ing4, Inpp4b, Iqgap1, Irak2, Irs1, Itga10, Itm2c, Kbtbd8, Kcnip3, Kl, Kpna6, Laptm4a, Lbr, Lbx1, Lep, Lepr, Lgmn, Lmna, Lnpk, Lrrk1,
Mamld1, Map4k5, Mas1, Matn3, Mbd5, Med25, Mex3c, Mir129-2, Mir140, MIR92A1, Mmp13, Mmp9, Mosmo, Msx2, Mxra7, Nabp2, Nacc1, Nek1, Neurod2, Nfxl1, Myc, Notch2, Nppc, Npr2, Nras,
Nubp2, Nxn, Pacs2, Pals2, Pappa, Pappa2, Pbxip1, Pcdh18, Pdlim4, Pdzd8, Pepd, Pgap4, Ggt1, Phex, Phf20l1, Phospho1, Pitx1, Pkdcc, Pkia, Plag1, Plppr5, Pole4, Postn, Ppib, Ppm1a,
Ppp6c, Prdm14, Prdm4, Prkg2, Prodh, Prpsap2, Prrt2, Prrx1, Pthlh, Ptp4a1, Ptp4a2, Rabgap1, Rai2, Raly, Rasal3, Rbfox1, Rcn1, Rcan2, Rnf43, Ror2, Rpl38, Rspo2, Saxo6, Scube2, Septin5,
Serpinb12, Setd2, Sgsh, Sh3bp2, Sh3pxd2b, Slc10a7, Slc13a5, Slc22a17, Slc29a1, Slc30a4, Slc39a14, Slc7a8, Smoc1, Spata6, Spred2, Spry4, Sptbn2, Syngr1, Syt17, Tanc2, Tbx4, Tent5a, Tg, Thra, Thrb,
Tmem256, Tmem63b, Tmem86a, Tmprss6, Tnfsf11, Tox2, Ttc28, Ubap2l, Ube2g1, Ube2j1, Ube3c, Ube4a, Ubr7, Uxs1, Vdr, Vgf, Vkorc1, Vps33a, Wnt10a, Wwp1, Xrcc5, Xylt1, Ypel3, Ywhaz, Zbtb16,
Zfp260, ZNF831, Zscan10

Gene set: Short Tibia MP:0002764
